TG(20:1(11Z)/20:5(5Z,8Z,11Z,14Z,17Z)/22:2(13Z,16Z))
Homo sapiens, Harmonizome dataset HMDB Metabolites of Enzymes

Link: http://www.hmdb.ca/metabolites/HMDB50803
Set type: metabolite
Association: protein-metabolite associations by manual literature curation
Measurement: association by literature curation

Genes (34):
APOA1, CD36, MGLL, APOA4, PNPLA3, LIPE, APOA5, PNLIPRP1, LIPG, LIPA, CPT2, PNLIPRP2, CEL, SLC27A1, APOC3, PNLIP, MTTP, MOGAT1, PLB1, DGAT1, LIPC, MOGAT3, CES1, CETP, P4HB,
CPT1A, PNPLA4, DGAT2, APOB, APOE, MOGAT2, LIPF, LPL, CPT1B
